Organism: Homo sapiens
Source: Probes & Drugs

Targets (46):
- KDR (kinase insert domain receptor): biochemical pActivity 5.1
- MKNK2 (MAPK interacting serine/threonine kinase 2): biochemical pActivity 5.8
- DYRK3 (dual specificity tyrosine phosphorylation regulated kinase 3): biochemical pActivity 6.7
- RPS6KA4 (ribosomal protein S6 kinase A4): biochemical pActivity 4.24
- MAPK13 (mitogen-activated protein kinase 13): biochemical pActivity 5.8
- MINK1 (misshapen like kinase 1): biochemical pActivity 6.6
- CSNK1A1 (casein kinase 1 alpha 1): biochemical pActivity 5.7
- DAPK3 (death associated protein kinase 3): biochemical pActivity 6.2
- CDK1 (cyclin dependent kinase 1): biochemical pActivity 5.01
- MAPK8 (mitogen-activated protein kinase 8): biochemical pActivity 6.8
- MAP4K4 (mitogen-activated protein kinase kinase kinase kinase 4): biochemical pActivity 7.6
- MET (MET proto-oncogene, receptor tyrosine kinase): biochemical pActivity 5.9
- GSK3A (glycogen synthase kinase 3 alpha): biochemical pActivity 5.4
- BRSK1 (BR serine/threonine kinase 1): biochemical pActivity 5.9
- SLK (STE20 like kinase): biochemical pActivity 5.4
- MAPK14 (mitogen-activated protein kinase 14): biochemical pActivity 4.06
- SRPK1 (SRSF protein kinase 1): biochemical pActivity 5.4
- PRKD2 (protein kinase D2): biochemical pActivity 6.6
- IRAK1 (interleukin 1 receptor associated kinase 1): biochemical pActivity 5.9
- RPS6KB1 (ribosomal protein S6 kinase B1): biochemical pActivity 6.0
- JAK3 (Janus kinase 3): biochemical pActivity 6.3
- MAPK1 (mitogen-activated protein kinase 1): biochemical pActivity 5.57
- PLK4 (polo like kinase 4): biochemical pActivity 6.1
- EGFR (epidermal growth factor receptor): biochemical pActivity 6.2
- MAPKAPK5 (MAPK activated protein kinase 5): biochemical pActivity 6.64
- NEK4 (NIMA related kinase 4): biochemical pActivity 5.2
- PRKAA1 (protein kinase AMP-activated catalytic subunit alpha 1): biochemical pActivity 5.8
- DYRK1A (dual specificity tyrosine phosphorylation regulated kinase 1A): biochemical pActivity 8.0
- MELK (maternal embryonic leucine zipper kinase): biochemical pActivity 5.8
- CSNK1G2 (casein kinase 1 gamma 2): biochemical pActivity 6.8
- MAPKAPK2 (MAPK activated protein kinase 2): biochemical pActivity 6.43; cellular pActivity 5.4
- CLK2 (CDC like kinase 2): biochemical pActivity 5.9
- PRKD3 (protein kinase D3): biochemical pActivity 6.5
- MAPKAPK3 (MAPK activated protein kinase 3): biochemical pActivity 5.78
- MAPK12 (mitogen-activated protein kinase 12): biochemical pActivity 5.7
- CSNK1D (casein kinase 1 delta): biochemical pActivity 6.0
- CSNK1G1 (casein kinase 1 gamma 1): biochemical pActivity 6.2
- AXL (AXL receptor tyrosine kinase): biochemical pActivity 5.8
- AURKB (aurora kinase B): biochemical pActivity 5.2
- MAP4K2 (mitogen-activated protein kinase kinase kinase kinase 2): biochemical pActivity 6.0
- CHEK2 (checkpoint kinase 2): biochemical pActivity 6.2
- CLK4 (CDC like kinase 4): biochemical pActivity 6.5
- CSNK2A1 (casein kinase 2 alpha 1): biochemical pActivity 5.8
- MAPK9 (mitogen-activated protein kinase 9): biochemical pActivity 5.59
- MAP4K5 (mitogen-activated protein kinase kinase kinase kinase 5): biochemical pActivity 6.2
- PIM1 (Pim-1 proto-oncogene, serine/threonine kinase): biochemical pActivity 6.1

Compound: PD005518
